# CAT

Organism: Homo sapiens
Source: miEAA, NPInter mature

microRNAs (65):
- hsa-miR-105-3p
- hsa-miR-1178-3p
- hsa-miR-1203
- hsa-miR-1225-3p
- hsa-miR-125a-3p
- hsa-miR-1261
- hsa-miR-127-3p
- hsa-miR-1270
- hsa-miR-1294
- hsa-miR-144-3p
- hsa-miR-181b-3p
- hsa-miR-196b-3p
- hsa-miR-20b-3p
- hsa-miR-219a-1-3p
- hsa-miR-296-3p
- hsa-miR-298
- hsa-miR-29a-3p
- hsa-miR-29b-2-5p
- hsa-miR-29c-3p
- hsa-miR-3115
- hsa-miR-3145-3p
- hsa-miR-3167
- hsa-miR-3181
- hsa-miR-3189-3p
- hsa-miR-3198
- hsa-miR-320a-3p
- hsa-miR-320b
- hsa-miR-320c
- hsa-miR-320d
- hsa-miR-338-3p
- hsa-miR-382-3p
- hsa-miR-409-3p
- hsa-miR-4261
- hsa-miR-4267
- hsa-miR-4294
- hsa-miR-4309
- hsa-miR-4312
- hsa-miR-4318
- hsa-miR-432-3p
- hsa-miR-450b-3p
- hsa-miR-494-3p
- hsa-miR-495-3p
- hsa-miR-496
- hsa-miR-500a-3p
- hsa-miR-501-3p
- hsa-miR-512-3p
- hsa-miR-513a-3p
- hsa-miR-552-3p
- hsa-miR-562
- hsa-miR-5688
- hsa-miR-576-3p
- hsa-miR-588
- hsa-miR-589-3p
- hsa-miR-591
- hsa-miR-602
- hsa-miR-639
- hsa-miR-654-3p
- hsa-miR-764
- hsa-miR-766-3p
- hsa-miR-767-3p
- hsa-miR-876-3p
- hsa-miR-888-3p
- hsa-miR-924
- hsa-miR-96-3p
- hsa-miR-99a-3p
